Phenotype: convergent extension involved in somitogenesis
Species: Danio rerio
Database: ZFIN single-gene phenotypes, by affected structure or process
Description: The morphogenetic process in which a presomitic mesoderm narrows along the left-right axis and lengthens in the rostral-caudal axis contributing to somitogenesis.
Identifier: GO:0090246
Parent terms: is a convergent extension involved in gastrulation; is a convergent extension involved in axis elongation; part of axis elongation involved in somitogenesis
Aspect: biological process

Genes whose perturbation gives this phenotype (2):
- nphp3 (nephronophthisis 3): (disrupted) WT + MO1-nphp3 ZDB-PUB-100518-7
- rgs3a (regulator of G protein signaling 3a): (disrupted) WT + MO1-rgs3a ZDB-PUB-100719-56
